Cell type: Ectoderm cells, Endoderm cells
Species: Mus musculus
Database: singleCellBase
Papers: Single-cell patterning and axis characterization in the murine and human definitive endoderm
Tissue: Endoderm cells

Markers, PMID 33106598 (3):
Gjb3, Tfap2a, Dlx5
